vascular endothelial growth factor receptor 2 binding
Homo sapiens, Harmonizome dataset GO Molecular Function Annotations 2023

Interacting selectively and non-covalently with vascular endothelial growth factor receptor 2. (Gene Ontology, GO_0043184)

Link: http://amigo.geneontology.org/amigo/term/GO:0043184
Set type: molecular function
Association: gene-molecular function associations from curated gene annotations
Measurement: association by literature curation

Genes (9):
ITGB3, DAB2IP, CCDC88A, VEGFA, ITGA5, GREM1, CADM4, PDCL3, CDH5
